Organism: Danio rerio
Source: Alliance of Genome Resources disease annotations
Evidence codes: IEA electronic annotation

Associated genes (3):
- cdc14aa (cell division cycle 14Aa): implicated via orthology, IEA based on CDC14 (Sce), CDC14A (Hsa), Cdc14a (Mmu)
- cdc14ab (cell division cycle 14Ab): implicated via orthology, IEA based on CDC14 (Sce), CDC14A (Hsa), Cdc14a (Mmu)
- cdc14b (cell division cycle 14B): implicated via orthology, IEA based on CDC14 (Sce)

Disease: autosomal recessive nonsyndromic deafness 32
An autosomal recessive nonsyndromic deafness that is characterized by prelingual onset with severe to profound, stable hearing loss and male infertility in some affected men that has material basis in mutation in the CDC14A gene on chromosome 1p21.2.
Identifier: DOID:0110491
Synonyms: autosomal recessive deafness 105; autosomal recessive deafness 32; autosomal recessive deafness 32, with or without immotile sperm; autosomal recessive nonsyndromic deafness 105; AUTOSOMAL RECESSIVE NONSYNDROMIC HEARING LOSS 32; CDC14A-RELATED CONDITION
Parent terms: is a autosomal recessive nonsyndromic deafness
